# sternopleural bristle

Organism: Drosophila melanogaster
Source: FlyBase phenotype annotations (phenotypic class, or the anatomical structure affected)

Macrochaeta of the adult mesothoracic preepisternum. There are four of these.

Genes whose perturbation gives this phenotype (19):
- al (aristaless): al<ice> PMID:8104704
- Antp (Antennapedia): Antp<Hu> PMID:17249041
- Appl (beta amyloid protein precursor-like): Appl<d> PMID:15385958
- chic (chickadee): chic<37> PMID:12529431
- H (Hairless): H<15>
- Lim1 (LIM homeobox 1): Lim1<R36.5> PMID:11076760; Lim1<R12.4> PMID:11076760; Lim1<R35.2> PMID:11076760
- N (Notch): N<spl-1> PMID:11430479
- neur (neuralized): neur<BG02391> (female) PMID:18562639; neur<BG02391> (male) PMID:18562639
- ovo (ovo): ovo<svb-1> (male) PMID:3996753
- Pc (Polycomb): Pc<3> PMID:17916346
- pyd (polychaetoid): pyd<66>
- qm (quemao): qm<1> PMID:9611212
- sc (scute): sc<3>; sc<8>; sc<SJ>
- sca (scabrous): sca<dc>
- Scr (Sex combs reduced): Scr<S> PMID:1743486
- TER94 (Transitional endoplasmic reticulum 94): TER94<k15502> (somatic clone) PMID:10564274
- Uba1 (Ubiquitin activating enzyme 1): Uba1<B1> (increased number) PMID:23382794
- Ubx (Ultrabithorax): Ubx<bx-W>; Ubx<bx-34e>; Ubx<1> (ectopic, somatic clone) PMID:12000797; 1 more
- wg (wingless): wg<P> PMID:8846894; wg<Sp-1> PMID:9187086; wg<Ubx.PN> PMID:8846894; 1 more

Further genes annotated to more specific terms (5):
aux, Ras64B, klu, Brd, ac

Identifier: FBbt:00004315
Parent terms: is a mesothoracic bristle; is a macrochaeta; is a adult thoracic mechanosensory chaeta; part of mesothoracic preepisternum
Child terms with annotated genes: anterior sternopleural bristle (5); middle sternopleural bristle (1); posterior sternopleural bristle (1); ventral sternopleural bristle (1)
